Organism: Saccharomyces cerevisiae
Source: YeastEnrichr library GO Biological Process 2018
Set type: genes annotated to a Gene Ontology biological process

Genes (13):
ALG14 ALG13 ALG11 ALG8 DIE2 ALG9 ALG3 ALG6 ALG2 DPM1 DFG10 ALG1 ALG12

Gene set: oligosaccharide-lipid intermediate biosynthetic process (GO:0006490)
